Organism: Homo sapiens
Source: DISEASES (Jensen lab), knowledge channel; confidence from 1 to 5

Genes annotated directly (2):
- GJB2 (gap junction protein beta 2): confidence 5, MedlinePlus
- MT-TS1 (mitochondrially encoded tRNA serine 1 (UCN)): confidence 5, MedlinePlus

Term: palmoplantar keratoderma-deafness syndrome
A syndrome characterized by sensorineural hearing loss and progressive hyperkeratosis of the palms and soles that has material basis in heterozygous mutation in the GJB2 gene on chromosome 13q12.11.
Identifier: DOID:0111505
Synonyms: diffuse palmoplantar keratoderma with deafness; focal palmoplantar keratoderma with sensorineural deafness; hereditary palmoplantar keratoderma with deafness; Palmoplantar Hyperkeratosis-Deafness Syndrome; Palmoplantar Hyperkeratosis-Hearing Loss Syndrome; palmoplantar keratoderma and sensorineural deafness
Parent terms: is a autosomal dominant disease; is a sensorineural hearing loss; is a syndrome; is a palmoplantar keratosis
